# B-Ksr1-MEK-MAPK-14-3-3 complex (mouse)

Organism: Mus musculus
Source: Enrichr library CORUM
Set type: subunits of a protein complex or assembly
Resource: http://mips.helmholtz-muenchen.de/genre/proj/corum/

Genes (10):
Ksr1 Ywhae Gm2423 Gm4202 Map2k1 Map2k2 Ywhah Mapk1 Ywhag Ywhab
